microRNA set: SPTLC3
Species: Homo sapiens
Database: miEAA, NPInter mature

microRNAs (14):
- hsa-miR-1197
- hsa-miR-1248
- hsa-miR-137-3p
- hsa-miR-2115-3p
- hsa-miR-3190-5p
- hsa-miR-362-3p
- hsa-miR-382-3p
- hsa-miR-432-3p
- hsa-miR-586
- hsa-miR-587
- hsa-miR-595
- hsa-miR-607
- hsa-miR-624-3p
- hsa-miR-7-2-3p
